Organism: Homo sapiens
Source: Alliance of Genome Resources disease annotations
Evidence codes: IEA electronic annotation

Associated genes (1):
- C1GALT1 (core 1 synthase, glycoprotein-N-acetylgalactosamine 3-beta-galactosyltransferase 1): implicated via orthology, IEA based on C1GalTA (Dme)

Further genes annotated to more specific terms (33):
ALB, CCR3, CCR5, CD36, CD40, CD40LG, CD86, CTLA4, DNMT3A, DNMT3B, FAS, FCAR, FCGR2A, FCGR2B, FCGR3A, HLA-DQB1, HLA-DRB1, IGF1, IL10, IL18, IL1A, IL1RN, IL2, IL4, ITGB3,
MIR130A, MIR409, PLAT, PTPN22, TGFB1, THBD, TSLP, VTN

Disease: autoimmune disease of blood
An autoimmune disease that is the abnormal functioning of the immune system that causes your immune system to produce antibodies or T cells against cells and/or tissues in the blood.
Identifier: DOID:0060050
Parent terms: is a autoimmune disease
Child terms with annotated genes: granulomatosis with polyangiitis (10); autoimmune hemolytic anemia (2); primary thrombocytopenia (24)
